GO term: 3-oxo-5-alpha-steroid 4-dehydrogenase activity
Species: Mus musculus
Database: Gene Ontology annotations
Description: Catalysis of the reaction: a 3-oxo-5-alpha-steroid + acceptor = a 3-oxo-delta(4)-steroid + reduced acceptor.
Identifier: GO:0003865
Parent terms: is a steroid dehydrogenase activity, acting on the CH-CH group of donors
Child terms with annotated genes: 3-oxo-5-alpha-steroid 4-dehydrogenase (NADP+) activity (3)
Aspect: molecular function
Evidence codes: IBA biological aspect of ancestor; IEA electronic annotation; IMP mutant phenotype; ISO sequence orthology; ISS sequence or structural similarity

Genes annotated directly (2):
- Srd5a1 (steroid 5 alpha-reductase 1): enables, IMP PMID:15249131; IMP (part of androgen biosynthetic process) PMID:15249131; IMP (part of androgen biosynthetic process) PMID:21731732; IEA; 3 more
- Srd5a2 (steroid 5 alpha-reductase 2): enables, IMP PMID:11606430; IMP PMID:15249131; IMP (part of androgen biosynthetic process) PMID:15249131; IMP (part of androgen biosynthetic process) PMID:35613877; 3 more

Further genes annotated to more specific terms (1):
- Srd5a3 (steroid 5 alpha-reductase 3)
